MAP kinase serine/threonine phosphatase activity
Nakaseomyces glabratus CBS 138, Gene Ontology annotations

Catalysis of the reaction: MAP kinase threonine phosphate + H2O = MAP kinase threonine + phosphate and MAP kinase serine phosphate + H2O = MAP kinase serine + phosphate.

Identifier: GO:1990439
Parent terms: is a protein serine/threonine phosphatase activity; is a MAP kinase phosphatase activity
Aspect: molecular function
Evidence codes: IEA electronic annotation

Genes annotated directly (2):
- CAGL0C04499g: enables, IEA
- CAGL0A04301g: enables, IEA
